# MP_INCREASED_KERATINOCYTE_PROLIFERATION

Organism: Mus musculus
Source: MSigDB 2026.2.Mm, Mammalian Phenotype Ontology

increase in the expansion rate of keratinocytes by cell division

Members (25):
Acer1 Aldh3a2 Card14 Chuk Cst6 Ctsl Cyld Grhl3 Irf6 Kdf1 Klf10 Krt2 Krt9 Lgals7 Lrig1 Paqr3 Pkp3 Ppard Rassf9 Relb Sgpp1 Sharpin Slc27a4 Slurp1 Slurp2

Exact source: MP:0009583
